HEP3B217
Homo sapiens, Harmonizome dataset CCLE Cell Line Gene CNV Profiles

disease: hepatocellular carcinoma (Cell Line Ontology, CLO_0003703)

Set type: cell line
Association: gene-cell line associations by copy number variation of gene across cell lines
Measurement: copy number variation by microarray

High copy number (447):
TMTC2 SEC14L1 ZNF28 OR51A2 DPP9 DPP9-AS1 TIPE1 MYDGF ACYP2 ARRDC5 MIR7-3HG MIR7-3 PLIN3 TICAM1 FEM1A UGT2B4 FLJ25758 ADGRE4P GAL3ST3 SF3B2 CD248 BRMS1 B3GNT1 RIN1 SLC29A2
ADGRE1 CSN1S2AP HTN1 STATH HTN3 CSN2 SULT1E1 CSN1S1 UGT2A3 UGT2A2 UGT2A1 SULT1B1 RAB1B KLC2 MBD3L3 MBD3L5 MBD3L4 MBD3L2 ZNF557 RUFY3 SMR3B CSN3 FDCSP ODAM CSN1S2BP
PRR27 OPRPN CABS1 AMTN MUC7 GRSF1 DCK UTP3 ENAM JCHAIN GPR158 SMR3A UGT2B7 AMBN NPAS4 MRPL11 YIF1A CNIH2 PACS1 TMEM151A UGT2B11 MOB1B ACTN3 CCDC87 CTSF
ZDHHC24 BBS1 GC CENPC STAP1 GNRHR UBA6-DT TMPRSS11D RBM4B SPTBN2 PELI3 DPP3 UBA6 TMPRSS11GP TMPRSS11A TMPRSS11B FTLP10 TMPRSS11BNL NPFFR2 GABRA4 COMMD8 COX7B2 RBM14 CCS RBM4
RBM14-RBM4 EPHA5-AS1 RCE1 LRFN4 TOP6BL EPHA5 SYT12 SERHL ATP10D C11orf86 UNC93B1 RHOD PC CNGA1 NIPAL1 LOC550113 SYT14P1 TXK ADAMTS3 PHOX2B TAPT1-AS1 ZBED11 FAM86C2P TAPT1 TECRL
KMT5B ALDH3B1 TCIRG1 MIR4691 NDUFS8 FGFBP2 FGFBP1 SLC10A4 ZAR1 C11orf24 GABRB1 PDS5A NFXL1 CORIN FBXL5 GABRG1 SLC2A9 ZNF518B MIR19A MIR92A1 MIR17 MIR20A MIR19B1 MIR17HG MIR18A
DTHD1 SLAIN2 BST1 CLRN2 QDPR C1QTNF7 MIR4798 GPC5 CD38 SMIM14 UGDH-AS1 LOC401127 UGDH RRP7A GRXCR1 PTTG2 LRP5 SHISA3 DCAF16 NCAPG FLJ36777 GRPEL1 CFAP184 TADA2B LOC100129931
MIR4454 LINC01085 HTRA3 GABRA2 MED28 FAM184B TBC1D14 CHKA LIAS NUDT8 RPL9 PDGFRL LOC344967 ARAP2 AFAP1-AS1 AFAP1 LIMCH1 TMEM156 MIR574 KLHL5 FAM114A1 PSAPL1 CLNK MIR572 HS3ST1
CC2D2A HSP90AB2P PGCKA1 SH3TC1 PGM2 RELL1 TBC1D1 SSH3 CPEB2 CPEB2-DT ANKRD13D GRK2 BEND4 LCORL DHX15 GPR78 DCAF4L1 SLC30A9 TMEM33 OCIAD1 ACOX3 TRMT44 WDR19 TBX10 ALDH3B2
KLB UBE2K ACY3 MIR4802 MIR378D1 RFC1 ADGRL3 HMX1 LOC650293 UCHL1 LGI2 LOC285484 WFS1 JAKMIP1 SEPSECS SEPSECS-DT CCDC149 LDB2 LINC01587 KLF3-AS1 KLF3 EVC2 TLR1 TLR6 TLR10
LINC01097 LINC01096 NKX3-2 MIR5091 MSX1 CYTL1 MIR573 LOC100505912 OCIAD2 GUF1 GNPDA2 PROM1 NSG1 MIR4275 ABLIM2 STX18 YIPF7 ZBTB49 TMEM128 LYAR TMPRSS11F EVC POLD4 KDM2A S100P
MRFAP1L1 BLOC1S4 ATP8A1 PPARGC1A CHRNA9 RHOH LOC93622 CPZ MAN2B2 MRFAP1 CARNS1 PPP1CA TBC1D10C N4BP2 TBC1D19 STIM2 SMIM20 MIR3138 STX18-AS1 SOD3 PI4K2B NSUN7 MIR4801 NWD2 MIR4274
KCNIP4-IT1 RAB28 PPP6R3 OTOP1 GBA3 CLCF1 LOC100130987 ADGRA3 RPS6KB2 CORO1B GPR152 PTPRCAP RAD9A CCKAR RBPJ SEL1L3 RBM47 ANAPC4 WDR1 DOC2GP CRMP1 CWH43 MIR548I2 PPP2R2C BOD1L1
KIAA0232 UBE2E2 RAB5A DRD5 FRYL LINC00691 SGO1 EFHB PP2D1 CDK2AP2 CABP2 TMEM134 CABP4 AIP PITPNM1 ZCCHC4 SLC34A2 USP17L22 USP17L13 USP17L30 USP17L21 USP17L19 USP17L9P USP17L20 USP17L6P
USP17L28 USP17L18 USP17L27 USP17L25 USP17L26 USP17L29 USP17L12 USP17L10 USP17L11 USP17L15 USP17L17 USP17L5 USP17L24 NDUFV1 SLC4A4 GSTP1 APBB2 SGO1-AS1 LOC100133461 NR1D2 SLIT2-IT1 LAP3 KAT2B GAL NKIRAS1
RPL15 THRB-AS1 ADRA2C UBE2E1 MIR4792 SORCS2 RARB TESMIN OXSM NGLY1 PACRGL MIR218-1 TOP2B MIR4442 KCTD8 CFAP99 VENTXP7 PTPN5 ATP11A THOC3 MIR4486 NAV2-AS4 LINC00692 THRB RNF4
LRPAP1 CSRP3 E2F8 YTHDC1 NAV2-AS5 MRGPRX2 ZDHHC13 SLC75A1 NOP14 ADD1 NOP14-AS1 HTT-AS GRK4 TMEM86A MIR4800 HAUS3 MXD4 ZFYVE28 TNIP2 LOC100126784 MIR4694 PPAT PAICS ARL9 SRP72
HGFAC LINC00955 RIC3 LMO1 FAM86EP MIR4791 PCDH7 TUB NLRP10 EIF3F OR10A6 OR10A3 OR5E1P SPTY2D1 MISFA UEVLD IGSF22 TSG101 LDHAL6A AASDH SH3BP2 FAM193A

Low copy number (200):
LINC00469, ASCC1, LINC00622, SHROOM3, KLHL38, CALCR, KCNK10, CACNA1D, RASGRF2, TBC1D16, SNTB1, MCTP1, ST6GALNAC3, HSD3BP4, UACA, ZNF717, TRIM64B, EPHA6, SMIM2-IT1, TBC1D32, FAM86B1, NRAD1, PTPRK, RNASE3, SUGT1,
HNRNPA1L2, ALG11, UTP14C, MRPS31P5, NEK3, NEK5, CCDC70, DHRS12, DLEU7-AS1, MIR4703, RNASEH2B-AS1, KCTD4, SNORA31, TPT1, GTF2F2, LINC00330, TSC22D1-AS1, NUFIP1, SLC25A30, COG3, TPT1-AS1, SERP2, SHBG, TSC22D1, FXR2,
SAT2, SIAH3, EIPR1, LACC1, CBY2, SUCLA2, NUDT15, MED4, MED4-AS1, ITM2B, RNASE2CP, FAM124A, SERPINE3, MIR5693, CNMD, MIR759, PCDH8, VPS36, CKAP2, THSD1, CTAGE10P, WDFY2, SPRYD7, MLNR, RNASEH2B,
MIR3613, KCNRG, ATP1B2, TRIM13, GPALPP1, MIR16-1, LINC00563, RUBCNL, ZC3H13, CPB2, CPB2-AS1, HBS1L, TMCC3, CCDC122, MTERF2, INTS6, EBPL, ARL11, SETDB2, PHF11, DLEU7, ATP7B, CDADC1, MIR15A, ERICH6B,
MNS1, TEX9, OLFM4, KPNA3, ST13P4, DLEU2, DLEU1, ABI3BP, LCP1, PCDH17, ESD, RNU6-66P, CYSLTR2, TMEM272, DIAPH3-AS2, SHLD2P1, MIR621, MRPS31, ACACA, FNDC3A, PCDH20, MIR3169, LINC00462, MIR1297, RNU6-64P,
PPM1L, RB1-DT, USH2A, TMC1, MIPEPP3, LMO7DN, UCHL3, DIAPH3-AS1, PCDH9-AS3, RCBTB1, TMEM108, DIS3, BORA, MIR5007, COMMD6, HTR2A, PTPRO, OR7E156P, SLC25A15, LRCH1, FAM90A2P, MZT1, PIBF1, KLF5, MYH9,
LINC00347, LINC00381, CTAGE11P, CAB39L, PCDH9-AS2, LINC00550, ATXN8OS, LINC00348, TBC1D4, TDRD3, GUCY1B2, CAMKMT, TPTE2P5, LINC00558, DACH1, PRR20D, PRR20B, PRR20A, PRR20C, PRR20E, GRHL2, DIAPH2, ENOX1, KLRC2, RCBTB2,
NLGN1, NRXN3, IL31, DEFB109A, ZEB1, MECOM, LRRC43, SNTG2, EPHA3, SLIT3, LMO7, KLHL1, CDH13, LPAR6, DIAPH3, MSI2, RNU6-71P, CNTLN, GRM4, FAM66A, CCND1, LTO1, ADARB2, LARGE1, CTNNA3
